Organism: Candida tropicalis MYA-3404
Source: Gene Ontology annotations
Aspect: biological process
Evidence codes: IEA electronic annotation

Genes annotated directly (2):
- RAD53 (serine/threonine/tyrosine protein kinase): acts upstream of or within, IEA
- RAD9 (chromatin-binding protein): acts upstream of or within, IEA

Further genes annotated to more specific terms (96):
PBS2, TPS2, CTRG_02723, GCN4, NDT80, ALO1, CMK1, MSN4, PRX1, HAP42, CTRG_02336, MAD2, FDH3, CWT1, MDR1, RTG1, PHO84, CTRG_03082, PPZ1, CTRG_04272, HAT2, TTR1, SLN1, YBP1, CMK2,
YCP4, MED3, RAD50, MRE11, CTRG_01132, TRX1, CTRG_05951, PST1, CTRG_03375, SOD2, CIP1, CTRG_02659, OLE1, AFT2, GSH2, RAP1, GAL10, ZCF29, TAC1, CAT1, SKN7, STP2, HSP21, RTG3, RAD52,
YFH1, DPB4, CTRG_02606, SFP1, GPX3, CTRG_00572, CHK1, RHR2, DDR48, CTA4, SSK1, GLR1, CKA2, CTRG_00284, PST2, TRR1, CTRG_01751, CTRG_03353, HOG1, GCN2, SSK2, YPD1, PEX1, CMP1, CST20,
VPS34, TFP1, YDJ1, RAS1, CTRG_02571, MKC1, HAT1, GOA1, RFX2, SAC6, MPS1, DAL81, CTRG_04829, ATG1, CTRG_02435, ARF1, SSU81, CTRG_02226, STE11, CAP1, CTA26

GO term: cellular response to chemical stress
Any process that results in a change in state or activity of a cell (in terms of movement, secretion, enzyme production, gene expression, etc.) as a result of a chemical stimulus indicating the organism is under stress.
Identifier: GO:0062197
Parent terms: is a cellular response to stress; is a cellular response to chemical stimulus
Child terms with annotated genes: cellular response to oxidative stress (84); cellular response to osmotic stress (16); cellular response to nitrosative stress (4)
